# positive regulation of alpha-beta T cell proliferation (GO:0046641)

Organism: Rattus norvegicus
Source: miEAA, GO Annotations indirect mature

microRNAs (1):
- rno-miR-542-3p
